Acro-Osteolysis
Homo sapiens, DisGeNET, all sources

UMLS: C0917990
Class: Disease or Syndrome

Score 0.3 or more (2):
NOTCH2 ZMPSTE24

Score 0.1 to 0.3 (12):
- LMNA (lamin A/C)
- HPGD (15-hydroxyprostaglandin dehydrogenase)
- KIF1A (kinesin family member 1A)
- CTSC (cathepsin C)
- COL3A1 (collagen type III alpha 1 chain)
- FLNA (filamin A)
- PDGFRB (platelet derived growth factor receptor beta)
- SCN9A (sodium voltage-gated channel alpha subunit 9)
- ATL3 (atlastin GTPase 3)
- RETREG1 (reticulophagy regulator 1)
- IFIH1 (interferon induced with helicase C domain 1)
- WNK1 (WNK lysine deficient protein kinase 1)

Score below 0.1, mostly text-mined (2):
PTHLH, TNF
